Organism: Mus musculus
Source: MSigDB 2026.2.Mm, GO biological process

Members (9):
Lep, Slc1a5, Slc38a1, Slc38a2, Slc38a3, Slc38a5, Slc38a6, Slc38a7, Slc38a9

Gene list: GOBP_L_GLUTAMINE_TRANSPORT
L-glutamine transport
Exact source: GO:0006868
